GO term: FAD metabolic process
Species: Arabidopsis thaliana
Database: Gene Ontology annotations
Description: The chemical reactions and pathways involving FAD, the oxidized form of flavin adenine dinucleotide.
Identifier: GO:0046443
Synonyms: FAD metabolism; oxidized flavin adenine dinucleotide metabolic process; oxidized flavin adenine dinucleotide metabolism; oxidized flavin-adenine dinucleotide metabolic process; oxidized flavin-adenine dinucleotide metabolism
Parent terms: is a flavin adenine dinucleotide metabolic process
Child terms with annotated genes: FAD biosynthetic process (3)
Aspect: biological process
Evidence codes: IMP mutant phenotype

Genes annotated directly (1):
- PHS1: acts upstream of or within, IMP PMID:20580123

Further genes annotated to more specific terms (3):
- AT5G08340 (Nucleotidylyl transferase superfamily protein)
- AT5G03430 (phosphoadenosine phosphosulfate (PAPS) reductase family protein)
- AT5G23330 (Nucleotidylyl transferase superfamily protein)
